Gene set: GBP2
Species: Saccharomyces cerevisiae
Database: YeastEnrichr library PPI Hubs BioGRID 2018
Set type: interaction partners of the named gene

Genes (53):
- CRM1 (exportin CRM1)
- SRPK1
- THP2 (Thp2p)
- TOM1 (E3 ubiquitin-protein ligase TOM1)
- CDC33 (translation initiation factor eIF4E)
- VAM6 (Vam6p)
- UTP22 (rRNA-processing protein UTP22)
- DSN1 (MIND complex subunit DSN1)
- YRA1 (RNA-binding protein YRA1)
- RPS4A (40S ribosomal protein eS4 RPS4A)
- RPC82 (DNA-directed RNA polymerase III subunit C82)
- NAM7 (ATP-dependent RNA helicase NAM7)
- PAB1 (polyadenylate-binding protein)
- SGV1 (cyclin-dependent serine/threonine protein kinase SGV1)
- CTK2 (Ctk2p)
- NPL3 (mRNA-binding protein NPL3)
- UTP9 (Utp9p)
- CDC40 (Cdc40p)
- PMA1 (H(+)-exporting P2-type ATPase PMA1)
- PRP43 (DEAH-box ATP-dependent RNA helicase PRP43)
- GAL1 (galactokinase)
- MTR4 (ATP-dependent RNA helicase MTR4)
- RPN11 (proteasome regulatory particle lid subunit RPN11)
- TEX1 (Tex1p)
- GIS2 (mRNA-binding translational activator GIS2)
- CTK1 (cyclin-dependent serine/threonine protein kinase CTK1)
- KNS1 (serine/threonine protein kinase KNS1)
- DHH1 (DExD/H-box ATP-dependent RNA helicase DHH1)
- SBP1 (Sbp1p)
- MFT1 (Mft1p)
- KRI1 (Kri1p)
- IMD3 (IMP dehydrogenase IMD3)
- CLA4 (serine/threonine protein kinase CLA4)
- SKY1 (serine/threonine protein kinase SKY1)
- MLP1 (Mlp1p)
- THO2 (Tho2p)
- DBP2 (DEAD-box ATP-dependent RNA helicase DBP2)
- SUB2 (ATP-dependent RNA helicase SUB2)
- HYP2 (translation elongation factor eIF-5A)
- CBC2 (nuclear cap-binding protein subunit CBC2)
- SPT21 (Spt21p)
- HRB1 (mRNA-binding protein)
- HPR1 (Hpr1p)
- RPS5 (40S ribosomal protein uS7 RPS5)
- SSB2 (Hsp70 family ATPase SSB2)
- NOP1 (rRNA methyltransferase NOP1)
- MMS22 (Mms22p)
- TIF4631 (translation initiation factor eIF4G)
- MEX67 (Mex67p)
- RRP6 (exosome nuclease subunit RRP6)
- NOP6 (Nop6p)
- ACT1 (actin)
- MLP2 (Mlp2p)
